export from cell
Rattus norvegicus, Gene Ontology annotations

The directed movement of some substance from a cell, into the extracellular region. This may occur via transport across the plasma membrane or via exocytosis.

Identifier: GO:0140352
Parent terms: is a transport; is a cellular process
Child terms with annotated genes: secretion by cell (408); xenobiotic export from cell (13); export across plasma membrane (65); lipid export from cell (15); migracytosis (8)
Aspect: biological process
Further genes annotated only to more specific terms: 479
Evidence codes: ISO sequence orthology

Genes annotated directly (1):
- Abcc1 (ATP binding cassette subfamily C member 1): acts upstream of or within, ISO
